replacement ossification
Homo sapiens, Harmonizome dataset GO Biological Process Annotations 2015

Ossification that requires the replacement of a preexisting tissue prior to bone tissue formation. (Gene Ontology, GO_0036075)

Link: http://amigo.geneontology.org/amigo/term/GO:0036075
Set type: biological process

Genes (29):
ALPL, BMP4, BMP6, BPNT2, COL10A1, COL13A1, COL1A1, COL2A1, CSGALNACT1, DLX5, FGF18, FGFR3, GNAS, HSPG2, INPPL1, MEF2C, MEF2D, MMP13, MMP14, MMP16, NAB1, NAB2, PEX7, PHOSPHO1, PTHLH,
RUNX2, SCX, SIK3, TEK
